phosphoribosylaminoimidazolesuccinocarboxamide synthase activity
Candidozyma auris, Gene Ontology annotations

Catalysis of the reaction: 5-amino-1-(5-phospho-D-ribosyl)imidazole-4-carboxylate + L-aspartate + ATP = (2S)-2-[5-amino-1-(5-phospho-beta-D-ribosyl)imidazole-4-carboxamido]succinate + ADP + 2 H+ + phosphate.

Identifier: GO:0004639
Parent terms: is a acid-amino acid ligase activity
Aspect: molecular function
Evidence codes: IEA electronic annotation

Genes annotated directly (1):
- CJI97_003065: enables, IEA
